microRNA set: bicarbonate transport (GO:0015701)
Species: Homo sapiens
Database: miEAA, GO Annotations indirect mature

microRNAs (189):
hsa-miR-1-3p, hsa-miR-101-3p, hsa-miR-105-5p, hsa-miR-106b-5p, hsa-miR-1182, hsa-miR-1199-5p, hsa-miR-1205, hsa-miR-122-5p, hsa-miR-1224-3p, hsa-miR-1225-3p, hsa-miR-1233-3p, hsa-miR-1244, hsa-miR-1250-3p, hsa-miR-1253, hsa-miR-1260b, hsa-miR-1267, hsa-miR-1275, hsa-miR-129-5p, hsa-miR-1296-3p, hsa-miR-1306-5p, hsa-miR-130b-5p, hsa-miR-132-3p, hsa-miR-1343-3p, hsa-miR-143-5p, hsa-miR-144-3p,
hsa-miR-145-5p, hsa-miR-148b-3p, hsa-miR-16-5p, hsa-miR-17-5p, hsa-miR-1909-3p, hsa-miR-192-5p, hsa-miR-193b-5p, hsa-miR-194-3p, hsa-miR-197-3p, hsa-miR-1976, hsa-miR-19b-3p, hsa-miR-20a-5p, hsa-miR-20b-5p, hsa-miR-215-5p, hsa-miR-217-5p, hsa-miR-223-3p, hsa-miR-23a-5p, hsa-miR-23b-5p, hsa-miR-25-3p, hsa-miR-26b-5p, hsa-miR-3074-5p, hsa-miR-30a-5p, hsa-miR-30b-5p, hsa-miR-30c-1-3p, hsa-miR-30c-5p,
hsa-miR-30d-5p, hsa-miR-30e-5p, hsa-miR-3135b, hsa-miR-3150b-3p, hsa-miR-3156-5p, hsa-miR-3182, hsa-miR-3183, hsa-miR-3185, hsa-miR-3187-3p, hsa-miR-32-3p, hsa-miR-3201, hsa-miR-330-3p, hsa-miR-331-3p, hsa-miR-335-5p, hsa-miR-33a-3p, hsa-miR-34a-5p, hsa-miR-34c-5p, hsa-miR-3652, hsa-miR-3663-5p, hsa-miR-367-5p, hsa-miR-3672, hsa-miR-371a-5p, hsa-miR-371b-5p, hsa-miR-372-5p, hsa-miR-373-3p,
hsa-miR-373-5p, hsa-miR-378a-5p, hsa-miR-3926, hsa-miR-409-3p, hsa-miR-4279, hsa-miR-4303, hsa-miR-4307, hsa-miR-433-3p, hsa-miR-4418, hsa-miR-4421, hsa-miR-4423-5p, hsa-miR-4430, hsa-miR-4434, hsa-miR-4435, hsa-miR-4438, hsa-miR-4447, hsa-miR-4454, hsa-miR-4472, hsa-miR-449a, hsa-miR-449b-5p, hsa-miR-4516, hsa-miR-4524a-3p, hsa-miR-4524b-3p, hsa-miR-4525, hsa-miR-455-3p,
hsa-miR-4659a-3p, hsa-miR-4659b-3p, hsa-miR-4665-5p, hsa-miR-4688, hsa-miR-4691-3p, hsa-miR-4701-5p, hsa-miR-4716-5p, hsa-miR-4722-3p, hsa-miR-4723-3p, hsa-miR-4723-5p, hsa-miR-4753-3p, hsa-miR-4755-3p, hsa-miR-4778-3p, hsa-miR-4781-3p, hsa-miR-4784, hsa-miR-484, hsa-miR-486-3p, hsa-miR-488-3p, hsa-miR-494-3p, hsa-miR-498-5p, hsa-miR-5010-5p, hsa-miR-504-3p, hsa-miR-5089-5p, hsa-miR-509-3-5p, hsa-miR-509-3p,
hsa-miR-509-5p, hsa-miR-5193, hsa-miR-519d-3p, hsa-miR-548s, hsa-miR-555, hsa-miR-5585-3p, hsa-miR-5698, hsa-miR-5699-3p, hsa-miR-5703, hsa-miR-588, hsa-miR-6131, hsa-miR-6132, hsa-miR-615-3p, hsa-miR-616-5p, hsa-miR-625-5p, hsa-miR-6499-3p, hsa-miR-6501-5p, hsa-miR-6504-3p, hsa-miR-660-3p, hsa-miR-6722-3p, hsa-miR-6727-3p, hsa-miR-6740-3p, hsa-miR-6742-3p, hsa-miR-6743-5p, hsa-miR-6747-3p,
hsa-miR-6748-3p, hsa-miR-6751-3p, hsa-miR-6768-5p, hsa-miR-6769b-3p, hsa-miR-6778-3p, hsa-miR-6783-3p, hsa-miR-6790-3p, hsa-miR-6791-3p, hsa-miR-6807-3p, hsa-miR-6807-5p, hsa-miR-6812-3p, hsa-miR-6821-3p, hsa-miR-6825-5p, hsa-miR-6829-3p, hsa-miR-6835-3p, hsa-miR-6836-5p, hsa-miR-6843-3p, hsa-miR-6848-3p, hsa-miR-6852-5p, hsa-miR-6864-3p, hsa-miR-6870-5p, hsa-miR-6875-3p, hsa-miR-7106-5p, hsa-miR-7109-5p, hsa-miR-7111-3p,
hsa-miR-7111-5p, hsa-miR-7151-3p, hsa-miR-7152-5p, hsa-miR-744-3p, hsa-miR-765, hsa-miR-7853-5p, hsa-miR-802, hsa-miR-8055, hsa-miR-8087, hsa-miR-9-5p, hsa-miR-92a-3p, hsa-miR-93-5p, hsa-miR-939-3p, hsa-miR-944
